response to oxygen levels
Bos taurus, Gene Ontology annotations

Any process that results in a change in state or activity of a cell or an organism (in terms of movement, secretion, enzyme production, gene expression, etc.) as a result of a stimulus reflecting the presence, absence, or concentration of oxygen.

Identifier: GO:0070482
Parent terms: is a response to abiotic stimulus
Child terms with annotated genes: response to decreased oxygen levels (90); response to increased oxygen levels (7); cellular response to oxygen levels (55)
Aspect: biological process
Evidence codes: IBA biological aspect of ancestor

Genes annotated directly (3):
- GUCY1A1 (guanylate cyclase 1 soluble subunit alpha 1): involved in, IBA
- GUCY1A2 (guanylate cyclase 1 soluble subunit alpha 2): involved in, IBA
- GUCY1B1 (guanylate cyclase 1 soluble subunit beta 1): involved in, IBA

Further genes annotated to more specific terms (98):
A0AAA9S9T4 A0AAF6YHR7 A0AAF6ZDH4 ADA ADAM17 ADO AJUBA AK4 ALAS2 ALKBH5 ANG ANGPT4 AQP1 ARNT ARNT2 ASCL2 ATF2 ATP6AP1 ATP6V0A2 ATP6V0D1 ATP6V1A ATP6V1G1 BBC3 CHRNA4 CHRNA7
CHRNB2 CIAO3 CITED2 CLDN3 COXFA4L2 CPEB2 CXCR4 DDIT4 EGLN1 EGR1 EP300 FABP1 FAM162A FOXO1 FUNDC1 GATA6 HIF1A HIF3A HP1BP3 HSP90B1 ITPR2 KCNMA1 LIMD1 LONP1 LOXL2
MAPK1 MDM2 MGARP MMP2 MT3 MTOR MYC MYOCD NDRG1 NDUFS2 NFE2L2 NGB NKX3-1 NOP53 NOS1 NOTCH1 NPPC OPRD1 P4HB PDK1 PGF PGK1 PICK1 PIN1 PMAIP1
PML PTGIS PTGS2 RYR1 RYR2 SIRT1 SIRT2 SLC8A3 SMAD3 SRF TERT TGFB1 TH TIGAR TM9SF4 TRPC2 TWIST1 UBQLN1 UCP2 USF1 VEGFA VEGFB VMA22
